foreign-body giant cell
Homo sapiens, Harmonizome dataset TISSUES Text-mining Tissue Protein Expression Evidence Scores

Syncytium formed by the fusion of macrophages in response to an indigestible particle too large to be phagocytosed for example talc, silica or asbestos fibres. Multinucleated cells (fused macrophages), characteristic of granulomatous inflammation, which form around exogenous material in the skin. They are similar in appearance to Langhans giant cells, but foreign-body giant cells have more abundant chromatin and their nuclei are scattered in an irregular pattern in the cytoplasm. (BRENDA Tissue and Enzyme Source Ontology, BTO_0003107)

Set type: tissue
Association: protein-tissue associations from automated text-mining of biomedical literature
Measurement: association by text-mining

Genes (81):
DCSTAMP, OCSTAMP, IL4, CD68, SEBOX, CTSK, TNFSF11, IL13, MRC1, FN1, DGKQ, ACP3, C3, DGKD, NFATC1, ADAM12, MNDA, MARCO, CSE1L, SLC7A4, DGKA, GCAT, ACP5, IL1B, NIPBL,
SIRPA, ALB, ADAM8, CALCR, NFAT5, PRP4K, TSPO, TLK1, CCL2, SLC25A20, STK4, CA10, ADAM9, MAP4K5, SPP1, PRKD3, PLK4, TNF, BMP2, CD3E, EDA, MMP9, CYP27A1, KRT7, TNFRSF11B,
MLLT1, NDUFS4, CD9, MARK2, ITGB8, ITGB6, KLK15, STAT6, A1BG, GPR162, VWF, ITGB7, BCKDHA, ITGB3, CSF2RA, DYRK1A, BMP7, VCL, CSF2, TCHH, CEL, ITGB4, CCR2, FHIT, BAG1,
F8, SMARCA2, TNC, TIMP2, BGLAP, SLC25A16
